Transcription factor: WRKY15 (AT2G23320) (part 3 of 6)
Species: Arabidopsis thaliana
Database: AGRIS AtRegNet

DAP-seq targets, PMID 27203113, continued:
AT3G06210, AT3G06220, AT3G06310, AT3G06320, AT3G06410, AT3G06437, AT3G06440, AT3G06480, AT3G06520, AT3G06530, AT3G06545, AT3G06570, AT3G06610, AT3G06620, AT3G06630, AT3G06665, AT3G06680, AT3G06750, AT3G06778, AT3G06780, AT3G06840, AT3G06868, AT3G06870, AT3G06880, AT3G06890,
AT3G06920, AT3G06950, AT3G06995, AT3G07000, AT3G07030, AT3G07080, AT3G07090, AT3G07150, AT3G07180, AT3G07190, AT3G07195, AT3G07200, AT3G07210, AT3G07230, AT3G07260, AT3G07273, AT3G07274, AT3G07280, AT3G07300, AT3G07310, AT3G07320, AT3G07340, AT3G07450, AT3G07500, AT3G07510,
AT3G07540, AT3G07550, AT3G07568, AT3G07570, AT3G07580, AT3G07620, AT3G07640, AT3G07660, AT3G07670, AT3G07690, AT3G07720, AT3G07730, AT3G07750, AT3G07760, AT3G07820, AT3G07870, AT3G07900, AT3G07910, AT3G07920, AT3G08030, AT3G08505, AT3G08520, AT3G08530, AT3G08610, AT3G08680,
AT3G08750, AT3G08762, AT3G08820, AT3G08870, AT3G08910, AT3G08930, AT3G08960, AT3G08980, AT3G09000, AT3G09010, AT3G09020, AT3G09030, AT3G09032, AT3G09040, AT3G09050, AT3G09060, AT3G09080, AT3G09085, AT3G09110, AT3G09280, AT3G09320, AT3G09330, AT3G09375, AT3G09380, AT3G09385,
AT3G09405, AT3G09410, AT3G09440, AT3G09450, AT3G09470, AT3G09490, AT3G09505, AT3G09510, AT3G09540, AT3G09570, AT3G09580, AT3G09585, AT3G09720, AT3G09735, AT3G09750, AT3G09760, AT3G09830, AT3G09890, AT3G09925, AT3G09930, AT3G09960, AT3G09970, AT3G10015, AT3G10020, AT3G10035,
AT3G10116, AT3G10120, AT3G10180, AT3G10185, AT3G10195, AT3G10250, AT3G10260, AT3G10290, AT3G10300, AT3G10310, AT3G10330, AT3G10350, AT3G10415, AT3G10430, AT3G10439, AT3G10440, AT3G10460, AT3G10470, AT3G10540, AT3G10580, AT3G10585, AT3G10590, AT3G10610, AT3G10680, AT3G10720,
AT3G10750, AT3G10760, AT3G10780, AT3G10790, AT3G10810, AT3G10815, AT3G10840, AT3G10880, AT3G10950, AT3G10970, AT3G11120, AT3G11150, AT3G11180, AT3G11250, AT3G11300, AT3G11310, AT3G11320, AT3G11385, AT3G11390, AT3G11395, AT3G11402, AT3G11405, AT3G11420, AT3G11490, AT3G11500,
AT3G11530, AT3G11560, AT3G11580, AT3G11590, AT3G11591, AT3G11600, AT3G11640, AT3G11680, AT3G11740, AT3G11810, AT3G11850, AT3G11860, AT3G11920, AT3G11960, AT3G11964, AT3G12030, AT3G12040, AT3G12100, AT3G12150, AT3G12320, AT3G12370, AT3G12390, AT3G12410, AT3G12502, AT3G12545,
AT3G12590, AT3G12650, AT3G12710, AT3G12835, AT3G12850, AT3G12860, AT3G12870, AT3G12880, AT3G12900, AT3G12910, AT3G12915, AT3G12950, AT3G12955, AT3G12965, AT3G12977, AT3G12981, AT3G13000, AT3G13020, AT3G13030, AT3G13040, AT3G13061, AT3G13070, AT3G13120, AT3G13175, AT3G13210,
AT3G13225, AT3G13228, AT3G13240, AT3G13250, AT3G13260, AT3G13280, AT3G13310, AT3G13370, AT3G13403, AT3G13410, AT3G13432, AT3G13437, AT3G13500, AT3G13525, AT3G13560, AT3G13580, AT3G13590, AT3G13594, AT3G13610, AT3G13650, AT3G13662, AT3G13674, AT3G13680, AT3G13760, AT3G13770,
AT3G13800, AT3G13820, AT3G13830, AT3G13845, AT3G13880, AT3G13882, AT3G13898, AT3G13930, AT3G13950, AT3G13965, AT3G13980, AT3G13990, AT3G14025, AT3G14030, AT3G14060, AT3G14067, AT3G14100, AT3G14120, AT3G14172, AT3G14190, AT3G14240, AT3G14260, AT3G14280, AT3G14330, AT3G14360,
AT3G14380, AT3G14390, AT3G14395, AT3G14410, AT3G14430, AT3G14470, AT3G14475, AT3G14500, AT3G14517, AT3G14520, AT3G14560, AT3G14580, AT3G14710, AT3G14740, AT3G14800, AT3G14830, AT3G14840, AT3G14880, AT3G14890, AT3G14910, AT3G14970, AT3G15090, AT3G15115, AT3G15120, AT3G15130,
AT3G15140, AT3G15160, AT3G15200, AT3G15240, AT3G15250, AT3G15310, AT3G15350, AT3G15357, AT3G15410, AT3G15420, AT3G15430, AT3G15460, AT3G15480, AT3G15518, AT3G15534, AT3G15548, AT3G15570, AT3G15600, AT3G15604, AT3G15630, AT3G15640, AT3G15650, AT3G15700, AT3G15710, AT3G15740,
AT3G15760, AT3G15800, AT3G15810, AT3G15860, AT3G15920, AT3G15935, AT3G15940, AT3G15960, AT3G15970, AT3G16010, AT3G16060, AT3G16070, AT3G16175, AT3G16180, AT3G16220, AT3G16230, AT3G16270, AT3G16280, AT3G16300, AT3G16330, AT3G16370, AT3G16432, AT3G16510, AT3G16555, AT3G16560,
AT3G16565, AT3G16590, AT3G16600, AT3G16610, AT3G16680, AT3G16700, AT3G16750, AT3G16840, AT3G16900, AT3G16940, AT3G17070, AT3G17080, AT3G17090, AT3G17100, AT3G17110, AT3G17140, AT3G17150, AT3G17160, AT3G17225, AT3G17230, AT3G17260, AT3G17265, AT3G17270, AT3G17340, AT3G17365,
AT3G17400, AT3G17410, AT3G17450, AT3G17460, AT3G17490, AT3G17500, AT3G17520, AT3G17560, AT3G17570, AT3G17580, AT3G17670, AT3G17710, AT3G17740, AT3G17750, AT3G17770, AT3G17780, AT3G17830, AT3G17850, AT3G17920, AT3G17998, AT3G18050, AT3G18120, AT3G18150, AT3G18170, AT3G18210,
AT3G18250, AT3G18280, AT3G18282, AT3G18350, AT3G18360, AT3G18410, AT3G18450, AT3G18460, AT3G18510, AT3G18535, AT3G18560, AT3G18620, AT3G18640, AT3G18773, AT3G18777, AT3G18779, AT3G18790, AT3G18840, AT3G18860, AT3G18930, AT3G18940, AT3G18950, AT3G18952, AT3G19010, AT3G19020,
AT3G19025, AT3G19035, AT3G19055, AT3G19100, AT3G19120, AT3G19200, AT3G19240, AT3G19250, AT3G19300, AT3G19310, AT3G19320, AT3G19323, AT3G19360, AT3G19370, AT3G19390, AT3G19400, AT3G19430, AT3G19500, AT3G19530, AT3G19540, AT3G19550, AT3G19610, AT3G19615, AT3G19660, AT3G19663,
AT3G19690, AT3G19780, AT3G19790, AT3G19850, AT3G19880, AT3G19940, AT3G19970, AT3G20150, AT3G20155, AT3G20160, AT3G20240, AT3G20260, AT3G20270, AT3G20340, AT3G20360, AT3G20370, AT3G20380, AT3G20430, AT3G20460, AT3G20530, AT3G20557, AT3G20590, AT3G20610, AT3G20620, AT3G20640,
AT3G20650, AT3G20730, AT3G20760, AT3G20820, AT3G20850, AT3G20870, AT3G20885, AT3G20900, AT3G20920, AT3G20975, AT3G20980, AT3G21040, AT3G21080, AT3G21100, AT3G21130, AT3G21215, AT3G21290, AT3G21300, AT3G21310, AT3G21320, AT3G21338, AT3G21351, AT3G21352, AT3G21360, AT3G21390,
AT3G21410, AT3G21450, AT3G21460, AT3G21530, AT3G21540, AT3G21620, AT3G21650, AT3G21680, AT3G21770, AT3G21781, AT3G21810, AT3G21920, AT3G21940, AT3G21960, AT3G21965, AT3G21970, AT3G21980, AT3G21985, AT3G22020, AT3G22030, AT3G22050, AT3G22053, AT3G22060, AT3G22070, AT3G22072,
AT3G22100, AT3G22150, AT3G22160, AT3G22180, AT3G22183, AT3G22210, AT3G22250, AT3G22260, AT3G22270, AT3G22275, AT3G22350, AT3G22410, AT3G22415, AT3G22430, AT3G22510, AT3G22520, AT3G22540, AT3G22580, AT3G22690, AT3G22750, AT3G22800, AT3G22845, AT3G22850, AT3G22910, AT3G22920,
AT3G22937, AT3G22961, AT3G22968, AT3G22970, AT3G22980, AT3G23040, AT3G23080, AT3G23085, AT3G23090, AT3G23145, AT3G23160, AT3G23171, AT3G23175, AT3G23190, AT3G23245, AT3G23260, AT3G23270, AT3G23300, AT3G23320, AT3G23370, AT3G23390, AT3G23530, AT3G23550, AT3G23570, AT3G23600,
AT3G23620, AT3G23633, AT3G23660, AT3G23690, AT3G23750, AT3G23760, AT3G23840, AT3G23860, AT3G23870, AT3G23880, AT3G23900, AT3G23940, AT3G23960, AT3G24005, AT3G24030, AT3G24070, AT3G24120, AT3G24180, AT3G24190, AT3G24210, AT3G24250, AT3G24332, AT3G24420, AT3G24450, AT3G24460,
AT3G24506, AT3G24508, AT3G24510, AT3G24518, AT3G24530, AT3G24570, AT3G24580, AT3G24610, AT3G24670, AT3G24700, AT3G24750, AT3G24780, AT3G24790, AT3G24820, AT3G24840, AT3G24929, AT3G25030, AT3G25080, AT3G25090, AT3G25099, AT3G25130, AT3G25200, AT3G25210, AT3G25233, AT3G25240,
AT3G25260, AT3G25290, AT3G25400, AT3G25410, AT3G25430, AT3G25480, AT3G25495, AT3G25510, AT3G25572, AT3G25590, AT3G25597, AT3G25600, AT3G25610, AT3G25630, AT3G25670, AT3G25680, AT3G25715, AT3G25720, AT3G25790, AT3G25810, AT3G25840, AT3G25870, AT3G25950, AT3G25960, AT3G25990,
AT3G26010, AT3G26020, AT3G26115, AT3G26130, AT3G26147, AT3G26235, AT3G26240, AT3G26340, AT3G26360, AT3G26430, AT3G26440, AT3G26480, AT3G26490, AT3G26511, AT3G26539, AT3G26550, AT3G26590, AT3G26610, AT3G26700, AT3G26720, AT3G26742, AT3G26747, AT3G26770, AT3G26872, AT3G26910,
AT3G26930, AT3G26934, AT3G26935, AT3G26950, AT3G27090, AT3G27095, AT3G27110, AT3G27120, AT3G27150, AT3G27200, AT3G27220, AT3G27230, AT3G27240, AT3G27250, AT3G27283, AT3G27321, AT3G27325, AT3G27327, AT3G27340, AT3G27350, AT3G27360, AT3G27390, AT3G27400, AT3G27410, AT3G27416,
AT3G27420, AT3G27470, AT3G27473, AT3G27480, AT3G27500, AT3G27510, AT3G27520, AT3G27570, AT3G27590, AT3G27845, AT3G27870, AT3G27880, AT3G27884, AT3G27910, AT3G27950, AT3G27965, AT3G27990, AT3G27997, AT3G28040, AT3G28153, AT3G28155, AT3G28157, AT3G28193, AT3G28220, AT3G28280,
AT3G28295, AT3G28330, AT3G28350, AT3G28370, AT3G28400, AT3G28430, AT3G28450, AT3G28480, AT3G28490, AT3G28510, AT3G28530, AT3G28550, AT3G28560, AT3G28570, AT3G28580, AT3G28590, AT3G28630, AT3G28650, AT3G28670, AT3G28695, AT3G28705, AT3G28710, AT3G28770, AT3G28810, AT3G28830,
AT3G28850, AT3G28865, AT3G28880, AT3G28923, AT3G28925, AT3G28940, AT3G28950, AT3G28960, AT3G28980, AT3G29000, AT3G29033, AT3G29034, AT3G29037, AT3G29075, AT3G29110, AT3G29120, AT3G29140, AT3G29152, AT3G29153, AT3G29156, AT3G29170, AT3G29180, AT3G29220, AT3G29240, AT3G29260,
AT3G29265, AT3G29310, AT3G29330, AT3G29340, AT3G29410, AT3G29430, AT3G29431, AT3G29515, AT3G29577, AT3G29580, AT3G29630, AT3G29635, AT3G29636, AT3G29640, AT3G29642, AT3G29644, AT3G29650, AT3G29660, AT3G29680, AT3G29690, AT3G29710, AT3G29725, AT3G29768, AT3G29771, AT3G29773,
AT3G29785, AT3G29800, AT3G29805, AT3G29830, AT3G29970, AT3G30110, AT3G30150, AT3G30170, AT3G30183, AT3G30187, AT3G30200, AT3G30212, AT3G30213, AT3G30219, AT3G30220, AT3G30222, AT3G30240, AT3G30250, AT3G30281, AT3G30300, AT3G30335, AT3G30345, AT3G30390, AT3G30393, AT3G30400,
AT3G30405, AT3G30410, AT3G30430, AT3G30460, AT3G30570, AT3G30582, AT3G30610, AT3G30650, AT3G30685, AT3G30705, AT3G30710, AT3G30715, AT3G30721, AT3G30724, AT3G30733, AT3G30740, AT3G30750, AT3G30778, AT3G30818, AT3G30835, AT3G30838, AT3G30841, AT3G30849, AT3G30859, AT3G31005,
AT3G31051, AT3G31310, AT3G31314, AT3G31425, AT3G31475, AT3G31909, AT3G31930, AT3G32023, AT3G32029, AT3G32040, AT3G32043, AT3G32047, AT3G32050, AT3G32110, AT3G32112, AT3G32195, AT3G32397, AT3G32425, AT3G32435, AT3G32455, AT3G32475, AT3G32896, AT3G32917, AT3G32925, AT3G32964,
AT3G32975, AT3G32980, AT3G33009, AT3G33030, AT3G33035, AT3G33055, AT3G33058, AT3G33070, AT3G33103, AT3G33118, AT3G33130, AT3G33131, AT3G33136, AT3G33163, AT3G33187, AT3G33205, AT3G33215, AT3G33530, AT3G33555, AT3G41979, AT3G42083, AT3G42090, AT3G42100, AT3G42110, AT3G42179,
AT3G42180, AT3G42251, AT3G42255, AT3G42280, AT3G42386, AT3G42460, AT3G42470, AT3G42476, AT3G42520, AT3G42545, AT3G42550, AT3G42600, AT3G42645, AT3G42650, AT3G42656, AT3G42690, AT3G42712, AT3G42714, AT3G42722, AT3G42780, AT3G42783, AT3G42792, AT3G42796, AT3G42803, AT3G42806,
AT3G42830, AT3G42890, AT3G42900, AT3G42910, AT3G42916, AT3G42922, AT3G42935, AT3G42970, AT3G43005, AT3G43020, AT3G43128, AT3G43146, AT3G43170, AT3G43200, AT3G43220, AT3G43240, AT3G43250, AT3G43251, AT3G43280, AT3G43291, AT3G43303, AT3G43315, AT3G43352, AT3G43402, AT3G43410,
AT3G43420, AT3G43433, AT3G43450, AT3G43520, AT3G43522, AT3G43540, AT3G43550, AT3G43570, AT3G43573, AT3G43575, AT3G43580, AT3G43583, AT3G43610, AT3G43654, AT3G43670, AT3G43690, AT3G43710, AT3G43715, AT3G43740, AT3G43770, AT3G43820, AT3G43825, AT3G43826, AT3G43832, AT3G43833,
AT3G43840, AT3G43850, AT3G43880, AT3G43890, AT3G43930, AT3G43950, AT3G43955, AT3G43960, AT3G43980, AT3G44050, AT3G44060, AT3G44093, AT3G44096, AT3G44100, AT3G44150, AT3G44180, AT3G44190, AT3G44205, AT3G44212, AT3G44230, AT3G44235, AT3G44240, AT3G44270, AT3G44280, AT3G44325,
AT3G44326, AT3G44330, AT3G44370, AT3G44400, AT3G44410, AT3G44425, AT3G44516, AT3G44610, AT3G44700, AT3G44710, AT3G44718, AT3G44740, AT3G44757, AT3G44770, AT3G44780, AT3G44790, AT3G44800, AT3G44805, AT3G44810, AT3G44830, AT3G44840, AT3G44850, AT3G44870, AT3G44935, AT3G44950,
AT3G44970, AT3G44980, AT3G45030, AT3G45050, AT3G45070, AT3G45080, AT3G45095, AT3G45160, AT3G45180, AT3G45190, AT3G45200, AT3G45242, AT3G45256, AT3G45260, AT3G45310, AT3G45320, AT3G45330, AT3G45390, AT3G45400, AT3G45410, AT3G45420, AT3G45440, AT3G45443, AT3G45490, AT3G45530,
AT3G45630, AT3G45638, AT3G45660, AT3G45670, AT3G45680, AT3G45690, AT3G45710, AT3G45730, AT3G45750, AT3G45830, AT3G45850, AT3G45851, AT3G45880, AT3G45900, AT3G45935, AT3G45990, AT3G46110, AT3G46170, AT3G46186, AT3G46190, AT3G46260, AT3G46280, AT3G46310, AT3G46320, AT3G46340,
AT3G46350, AT3G46360, AT3G46370, AT3G46385, AT3G46400, AT3G46420, AT3G46470, AT3G46480, AT3G46540, AT3G46570, AT3G46600, AT3G46616, AT3G46680, AT3G46690, AT3G46700, AT3G46710, AT3G46730, AT3G46750, AT3G46760, AT3G46850, AT3G46860, AT3G46901, AT3G46930, AT3G46950, AT3G46990,
AT3G47000, AT3G47010, AT3G47030, AT3G47040, AT3G47050, AT3G47090, AT3G47100, AT3G47110, AT3G47150, AT3G47160, AT3G47190, AT3G47200, AT3G47210, AT3G47230, AT3G47295, AT3G47370, AT3G47380, AT3G47400, AT3G47490, AT3G47510, AT3G47530, AT3G47543, AT3G47560, AT3G47580, AT3G47590,
AT3G47610, AT3G47630, AT3G47650, AT3G47670, AT3G47800, AT3G47830, AT3G47875, AT3G47890, AT3G47910, AT3G47965, AT3G47980, AT3G48020, AT3G48070, AT3G48080, AT3G48115, AT3G48140, AT3G48180, AT3G48195, AT3G48200, AT3G48205, AT3G48208, AT3G48209, AT3G48220, AT3G48235, AT3G48237,
AT3G48370, AT3G48400, AT3G48420, AT3G48440, AT3G48480, AT3G48490, AT3G48510, AT3G48570, AT3G48600, AT3G48630, AT3G48640, AT3G48650, AT3G48660, AT3G48710, AT3G48745, AT3G48760, AT3G48770, AT3G48820, AT3G48830, AT3G48860, AT3G48880, AT3G48900, AT3G48960, AT3G48970, AT3G48980,
AT3G49040, AT3G49050, AT3G49130, AT3G49140, AT3G49190, AT3G49200, AT3G49210, AT3G49220, AT3G49300, AT3G49305, AT3G49320, AT3G49340, AT3G49350, AT3G49370, AT3G49400, AT3G49440, AT3G49480, AT3G49490, AT3G49560, AT3G49610, AT3G49630, AT3G49640, AT3G49668, AT3G49744, AT3G49765,
AT3G49770, AT3G49810, AT3G49820, AT3G49840, AT3G49930, AT3G49950, AT3G49960, AT3G50010, AT3G50020, AT3G50040, AT3G50050, AT3G50090, AT3G50120, AT3G50123, AT3G50130, AT3G50150, AT3G50160, AT3G50170, AT3G50180, AT3G50190, AT3G50200, AT3G50210, AT3G50230, AT3G50270, AT3G50280,
AT3G50300, AT3G50337, AT3G50340, AT3G50350, AT3G50370, AT3G50376, AT3G50380, AT3G50390, AT3G50420, AT3G50430, AT3G50540, AT3G50590, AT3G50610, AT3G50620, AT3G50640, AT3G50650, AT3G50665, AT3G50680, AT3G50695, AT3G50710, AT3G50730, AT3G50764, AT3G50790, AT3G50800, AT3G50810,
AT3G50835, AT3G50840, AT3G50850, AT3G50860, AT3G50900, AT3G50990, AT3G51057, AT3G51075, AT3G51110, AT3G51120, AT3G51150, AT3G51180, AT3G51210, AT3G51230, AT3G51250, AT3G51270, AT3G51280, AT3G51330, AT3G51340, AT3G51350, AT3G51360, AT3G51370, AT3G51400, AT3G51440, AT3G51450,
AT3G51540, AT3G51620, AT3G51660, AT3G51670, AT3G51690, AT3G51710, AT3G51750, AT3G51760, AT3G51870, AT3G51890, AT3G51940, AT3G51950, AT3G51990, AT3G52030, AT3G52050, AT3G52060, AT3G52105, AT3G52120, AT3G52170, AT3G52240, AT3G52250, AT3G52285, AT3G52302, AT3G52320, AT3G52330,
AT3G52360, AT3G52410, AT3G52460, AT3G52470, AT3G52480, AT3G52490, AT3G52500, AT3G52510, AT3G52520, AT3G52527, AT3G52530, AT3G52535, AT3G52565, AT3G52580, AT3G52630, AT3G52670, AT3G52690, AT3G52700, AT3G52710, AT3G52765, AT3G52800, AT3G52830, AT3G52860, AT3G52870, AT3G52920,
AT3G52950, AT3G52960, AT3G52980, AT3G53010, AT3G53040, AT3G53050, AT3G53080, AT3G53190, AT3G53220, AT3G53235, AT3G53250, AT3G53270, AT3G53310, AT3G53342, AT3G53360, AT3G53380, AT3G53390, AT3G53440, AT3G53490, AT3G53550, AT3G53580, AT3G53590, AT3G53600, AT3G53630, AT3G53640,
AT3G53668, AT3G53680, AT3G53770, AT3G53775, AT3G53810, AT3G53820, AT3G53840, AT3G53950, AT3G53965, AT3G53970, AT3G54000, AT3G54040, AT3G54070, AT3G54100, AT3G54120, AT3G54130, AT3G54150, AT3G54190, AT3G54200, AT3G54210, AT3G54240, AT3G54270, AT3G54366, AT3G54390, AT3G54400,
AT3G54440, AT3G54450, AT3G54460, AT3G54500, AT3G54520, AT3G54530, AT3G54680, AT3G54740, AT3G54750, AT3G54760, AT3G54780, AT3G54790, AT3G54800, AT3G54802, AT3G54880, AT3G54925, AT3G54930, AT3G54980, AT3G55050, AT3G55060, AT3G55070, AT3G55080, AT3G55160, AT3G55190, AT3G55252,
AT3G55350, AT3G55410, AT3G55430, AT3G55470, AT3G55550, AT3G55590, AT3G55605, AT3G55640, AT3G55646, AT3G55672, AT3G55677, AT3G55690, AT3G55700, AT3G55710, AT3G55720, AT3G55735, AT3G55780, AT3G55790, AT3G55840, AT3G55870, AT3G55890, AT3G55900, AT3G55920, AT3G55940, AT3G55960,
AT3G56030, AT3G56050, AT3G56060, AT3G56080, AT3G56160, AT3G56180, AT3G56230, AT3G56300, AT3G56350, AT3G56360, AT3G56370, AT3G56390, AT3G56410, AT3G56420, AT3G56430, AT3G56470, AT3G56480, AT3G56510, AT3G56550, AT3G56590, AT3G56610, AT3G56720, AT3G56740, AT3G56750, AT3G56760,
AT3G56830, AT3G56870, AT3G56880, AT3G56890, AT3G56930, AT3G57020, AT3G57030, AT3G57060, AT3G57070, AT3G57100, AT3G57110, AT3G57120, AT3G57210, AT3G57250, AT3G57280, AT3G57310, AT3G57320, AT3G57350, AT3G57360, AT3G57400, AT3G57450, AT3G57460, AT3G57470, AT3G57480, AT3G57540,
AT3G57580, AT3G57590, AT3G57630, AT3G57640, AT3G57680, AT3G57700, AT3G57720, AT3G57730, AT3G57740, AT3G57750, AT3G57760, AT3G57790, AT3G57820, AT3G57890, AT3G57900, AT3G57950, AT3G57958, AT3G57960, AT3G58020, AT3G58050, AT3G58060, AT3G58090, AT3G58180, AT3G58193, AT3G58200,
AT3G58210, AT3G58280, AT3G58300, AT3G58310, AT3G58330, AT3G58370, AT3G58380, AT3G58390, AT3G58410, AT3G58420, AT3G58480, AT3G58510, AT3G58520, AT3G58530, AT3G58560, AT3G58570, AT3G58580, AT3G58590, AT3G58600, AT3G58610, AT3G58630, AT3G58640, AT3G58720, AT3G58770, AT3G58795,
AT3G58877, AT3G58890, AT3G58910, AT3G58920, AT3G58930, AT3G58940, AT3G58950, AT3G58960, AT3G58975, AT3G59000, AT3G59020, AT3G59052, AT3G59070, AT3G59080, AT3G59110, AT3G59180, AT3G59200, AT3G59210, AT3G59230, AT3G59240, AT3G59260, AT3G59290, AT3G59300, AT3G59310, AT3G59320,
AT3G59330, AT3G59340, AT3G59350, AT3G59455, AT3G59470, AT3G59570, AT3G59610, AT3G59620, AT3G59630, AT3G59650, AT3G59660, AT3G59730, AT3G59765, AT3G59780, AT3G59830, AT3G59845, AT3G59850, AT3G59880, AT3G59923, AT3G59940, AT3G59950, AT3G60090, AT3G60110, AT3G60150, AT3G60200,
AT3G60210, AT3G60245, AT3G60260, AT3G60270, AT3G60286, AT3G60310, AT3G60318, AT3G60340, AT3G60370, AT3G60380, AT3G60410, AT3G60420, AT3G60440, AT3G60450, AT3G60470, AT3G60480, AT3G60520, AT3G60540, AT3G60560, AT3G60580, AT3G60590, AT3G60647, AT3G60660, AT3G60670, AT3G60680,
AT3G60690, AT3G60700, AT3G60710, AT3G60730, AT3G60750, AT3G60760, AT3G60780, AT3G60850, AT3G60860, AT3G60920, AT3G60940, AT3G60961, AT3G60965, AT3G60972, AT3G60980, AT3G60990, AT3G61010, AT3G61020, AT3G61035, AT3G61160, AT3G61198, AT3G61240, AT3G61270, AT3G61280, AT3G61290,
AT3G61300, AT3G61310, AT3G61389, AT3G61410, AT3G61420, AT3G61545, AT3G61560, AT3G61610, AT3G61670, AT3G61678, AT3G61690, AT3G61700, AT3G61755, AT3G61763, AT3G61770, AT3G61790, AT3G61800, AT3G61810, AT3G61820, AT3G61840, AT3G61898, AT3G61950, AT3G61962, AT3G61980, AT3G62080,
AT3G62097, AT3G62120, AT3G62140, AT3G62160, AT3G62180, AT3G62200, AT3G62220, AT3G62260, AT3G62270, AT3G62280, AT3G62330, AT3G62360, AT3G62370, AT3G62380, AT3G62422, AT3G62499, AT3G62500, AT3G62510, AT3G62570, AT3G62580, AT3G62630, AT3G62640, AT3G62735, AT3G62780, AT3G62840,
AT3G62850, AT3G62930, AT3G62950, AT3G62988, AT3G62990, AT3G63006, AT3G63020, AT3G63052, AT3G63070, AT3G63095, AT3G63210, AT3G63233, AT3G63240, AT3G63270, AT3G63320, AT3G63360, AT3G63380, AT3G63450, AT3G63480, AT4G00005, AT4G00070, AT4G00090, AT4G00160, AT4G00165, AT4G00200,
AT4G00225, AT4G00238, AT4G00280, AT4G00290, AT4G00300, AT4G00342, AT4G00356, AT4G00390, AT4G00420, AT4G00500, AT4G00530, AT4G00560, AT4G00580, AT4G00670, AT4G00700, AT4G00752, AT4G00780, AT4G00810, AT4G00880, AT4G00890, AT4G00893, AT4G00905, AT4G00920, AT4G00955, AT4G01000,
AT4G01040, AT4G01090, AT4G01110, AT4G01170, AT4G01180, AT4G01200, AT4G01210, AT4G01245, AT4G01270, AT4G01280, AT4G01290, AT4G01328, AT4G01335, AT4G01380, AT4G01455, AT4G01460, AT4G01515, AT4G01516, AT4G01610, AT4G01650, AT4G01670, AT4G01700, AT4G01740, AT4G01780, AT4G01860,
AT4G01870, AT4G01880, AT4G01890, AT4G01895, AT4G01897, AT4G01910, AT4G01915, AT4G01920, AT4G01925, AT4G01960, AT4G01990, AT4G02010, AT4G02090, AT4G02100, AT4G02120, AT4G02140, AT4G02190, AT4G02230, AT4G02250, AT4G02317, AT4G02320, AT4G02325, AT4G02340, AT4G02360, AT4G02370,
AT4G02400, AT4G02405, AT4G02410, AT4G02420, AT4G02450, AT4G02465, AT4G02480, AT4G02540, AT4G02550, AT4G02650, AT4G02655, AT4G02800, AT4G02830, AT4G02850, AT4G02870, AT4G02920, AT4G02940, AT4G02950, AT4G03000, AT4G03010, AT4G03020, AT4G03038, AT4G03090, AT4G03113, AT4G03115,
AT4G03130, AT4G03140, AT4G03150, AT4G03200, AT4G03230, AT4G03250, AT4G03260, AT4G03285, AT4G03298, AT4G03340, AT4G03370, AT4G03380, AT4G03420, AT4G03440, AT4G03460, AT4G03470, AT4G03480, AT4G03490, AT4G03505, AT4G03540, AT4G03635, AT4G03680, AT4G03695, AT4G03775, AT4G03800,
AT4G03816, AT4G03823, AT4G03824, AT4G03827, AT4G03835, AT4G03876, AT4G03880, AT4G03920, AT4G03923, AT4G03945, AT4G03965, AT4G04090, AT4G04120, AT4G04130, AT4G04150, AT4G04190, AT4G04200, AT4G04296, AT4G04313, AT4G04316, AT4G04320, AT4G04340, AT4G04392, AT4G04407, AT4G04410,
AT4G04426, AT4G04440, AT4G04495, AT4G04547, AT4G04632, AT4G04670, AT4G04680, AT4G04730, AT4G04745, AT4G04750, AT4G04760, AT4G04790, AT4G04925, AT4G04940, AT4G04960, AT4G04972, AT4G04985, AT4G04990, AT4G05018, AT4G05040, AT4G05060, AT4G05080, AT4G05090, AT4G05095, AT4G05160,
AT4G05170, AT4G05250, AT4G05340, AT4G05380, AT4G05490, AT4G05497, AT4G05500, AT4G05510, AT4G05523, AT4G05590, AT4G05592, AT4G05610, AT4G05620, AT4G05635, AT4G05918, AT4G06474, AT4G06477, AT4G06487, AT4G06489, AT4G06490, AT4G06491, AT4G06493, AT4G06501, AT4G06503, AT4G06518,
AT4G06528, AT4G06534, AT4G06538, AT4G06548, AT4G06549, AT4G06556, AT4G06558, AT4G06570, AT4G06571, AT4G06572, AT4G06585, AT4G06593, AT4G06599, AT4G06608, AT4G06609, AT4G06610, AT4G06614, AT4G06617, AT4G06619, AT4G06632, AT4G06639, AT4G06644, AT4G06648, AT4G06658, AT4G06682,
AT4G06684, AT4G06692, AT4G06700, AT4G06744, AT4G06750, AT4G07031, AT4G07330, AT4G07408, AT4G07470, AT4G07475, AT4G07495, AT4G07510, AT4G07630, AT4G07700, AT4G07713, AT4G07720, AT4G07780, AT4G07790, AT4G07795, AT4G07800, AT4G07806, AT4G07812, AT4G07820, AT4G07825, AT4G07840,
AT4G07920, AT4G07938, AT4G07940, AT4G07944, AT4G07950, AT4G07965, AT4G08039, AT4G08097, AT4G08110, AT4G08136, AT4G08145, AT4G08160, AT4G08230, AT4G08250, AT4G08264, AT4G08340, AT4G08347, AT4G08351, AT4G08360, AT4G08370, AT4G08375, AT4G08380, AT4G08395, AT4G08406, AT4G08450,
AT4G08455, AT4G08490, AT4G08530, AT4G08550, AT4G08555, AT4G08570, AT4G08580, AT4G08630, AT4G08640, AT4G08670, AT4G08690, AT4G08691, AT4G08695, AT4G08765, AT4G08780, AT4G08850, AT4G08860, AT4G08868, AT4G08910, AT4G08945, AT4G08949, AT4G08953, AT4G08960, AT4G08990, AT4G09060,
AT4G09090, AT4G09110, AT4G09120, AT4G09130, AT4G09170, AT4G09300, AT4G09360, AT4G09420, AT4G09425, AT4G09430, AT4G09480, AT4G09530, AT4G09540, AT4G09560, AT4G09565, AT4G09587, AT4G09625, AT4G09640, AT4G09644, AT4G09670, AT4G09690, AT4G09700, AT4G09760, AT4G09770, AT4G09780,
AT4G09830, AT4G09840, AT4G09850, AT4G09870, AT4G09875, AT4G09880, AT4G09890, AT4G09930, AT4G09950, AT4G10000, AT4G10050, AT4G10060, AT4G10070, AT4G10140, AT4G10150, AT4G10170, AT4G10190, AT4G10220, AT4G10290, AT4G10320, AT4G10330, AT4G10370, AT4G10390, AT4G10400, AT4G10430,
AT4G10450, AT4G10465, AT4G10480, AT4G10490, AT4G10500, AT4G10507, AT4G10510, AT4G10520, AT4G10530, AT4G10540, AT4G10550, AT4G10603, AT4G10613, AT4G10655, AT4G10680, AT4G10695, AT4G10720, AT4G10730, AT4G10780, AT4G10815, AT4G10860, AT4G10865, AT4G10880, AT4G10910, AT4G10925,
AT4G10930, AT4G10950, AT4G10980, AT4G11000, AT4G11170, AT4G11180, AT4G11190, AT4G11200, AT4G11216, AT4G11230, AT4G11290, AT4G11300, AT4G11310, AT4G11320, AT4G11340, AT4G11385, AT4G11393, AT4G11400, AT4G11405, AT4G11410, AT4G11440, AT4G11521, AT4G11540, AT4G11550, AT4G11580
